Set: Fetal Alcohol Spectrum Disorders
Species: Homo sapiens
Database: Enrichr library Rare Diseases AutoRIF ARCHS4 Predictions
Set type: genes associated with a disease
Resource: https://amp.pharm.mssm.edu/geneshot/

Genes (200):
ABCD1, ABHD12, ABR, ACP2, ACSM5, AGAP3, AGPAT3, ALDH4A1, ANAPC2, AP3D1, APH1A, APLP2, APOC1, ARF3, ARHGEF10L, ARHGEF11, ARHGEF2, ARL8A, ATN1, ATP6V0C, ATRN, ATXN7L3, B4GALT5, BAG6, BCL3,
BOK, C1QC, C2, C8A, CALM3, CAMTA2, CAPNS1, CARM1, CD68, CD81, CDC42BPB, CEBPB, CENPB, CERS2, CHMP4B, CIC, CLCN7, CLIP2, CLPTM1, CLUH, CTSA, CTSB, CTSD, CTSZ, CYP27A1,
DAB2IP, DAGLA, DNAJB2, DNAJC5, DNM2, DOT1L, EHD1, EPB41L3, ERF, FAM20C, FBXL19, FCGRT, FLII, FURIN, GAA, GAK, GAS7, GJB1, GLUD1, GNB1, GNB2, GPR84, GRAMD1A, GRAMD4, GRINA,
GRN, ICAM1, IER3, IGSF8, ILRUN, INF2, INTS1, ISY1-RAB43, ITIH1, ITPK1, KIAA0930, KLF16, LAMP1, LASP1, LRP1, MAFG, MAN2B1, MAPKAPK2, MAT1A, METRNL, MGAT1, MGAT4B, MGRN1, MINK1, MMP19,
MOGS, MTSS2, MYO9B, NACC1, NACC2, NAGLU, NCOR2, NDST1, NECTIN2, NFE2L1, NFKB2, NINJ1, NOP9, NR1I2, NUCB1, OGFR, OSGIN1, P4HB, PACSIN2, PAH, PC, PCK2, PDXK, PFKFB3, PHRF1,
PIM3, PIP5K1C, PLAUR, PLCB3, PLD3, PLEKHM2, PLEKHO2, PLXNB2, PNPLA6, POR, PPARD, PPP1R12C, PPP1R9B, PPP3R1, PPP6R2, PRKACA, PRRC2A, PSAP, PTPA, PTPN23, PXDC1, RAB35, RAB5C, RALGDS, RAPGEF1,
REXO1, RNF19B, RXRA, SBF1, SBNO2, SCAF1, SDF4, SELENOP, SEPTIN9, SH3BP5L, SIRPA, SKI, SLC15A3, SLC22A1, SLC39A7, SLC4A2, SLC66A2, SMG5, SPHK1, SPSB1, SQOR, SRC, SREBF2, STRN4, SUPT6H,
TAOK2, TBC1D9B, TFE3, TICAM1, TJP2, TMBIM1, TMEM127, TMEM259, TMEM63B, TNIP1, TNS3, TOLLIP, TOM1, TPCN1, TRIP10, TTYH3, UPF1, USF2, WBP2, ZC3H12A, ZC3H7B, ZDHHC5, ZNF710, ZNF865, ZSWIM8
